Intrahepatic Cholestasis
Homo sapiens, Harmonizome dataset DisGeNET Gene-Disease Associations

Xref MGI. (Human Disease Ontology, DOID_1852)

Link: https://www.disgenet.org/browser/0/1/0/C0008372
Set type: disease
Association: gene-disease associations curated from genetic association studies
Measurement: genetic association by data aggregation from genome-wide association and other genetic association studies

Genes (54):
ABCB11, ABCB4, ABCC2, ABCG2, AGER, AHR, AKR1D1, AMACR, AP1S1, ARC, ATP11C, ATP8B1, CDC50A, CXCL2, CYP7B1, EGR1, ENTPD1, ESR1, ESR2, FGF19, GGTLC1, GPD2, HLA-DQB1, HLA-DRB1, HSD3B7,
JAG1, LOC102724197, MAF, MAFG, MTM1, MYO5B, NR0B2, NR1H4, NR1I2, NR1I3, PDZK1, PPARA, PPARG, RASSF1, SC5D, SERPINA1, SHBG, SLC10A2, SLC22A1, SLC22A2, SLC25A13, STAT3, TEK, TJP2, TMPRSS6,
UTP4, VIPAS39, VPS33B, XPR1
